Organism: Arabidopsis thaliana
Source: Gene Ontology annotations
Aspect: biological process
Evidence codes: IDA direct assay; IMP mutant phenotype

Genes annotated directly (1):
- NSI (nuclear shuttle interacting): acts upstream of or within, IDA PMID:29967049; IMP PMID:35792507

GO term: photosynthetic state transition
A regulation of the phtosynthetic light reaction in which the light harvesting antenna complexes transition between photosystems.
Identifier: GO:0062055
Parent terms: is a regulation of photosynthesis, light reaction
